Disease: glycogen storage disease II
Species: Mus musculus
Database: Alliance of Genome Resources disease annotations
Description: A glycogen storage disease characterized by cardiomyopathy and muscular hypotonia are the cardinal features.
Identifier: DOID:2752
Synonyms: acid alpha-glucosidase deficiency; acid maltase deficiencies; acid maltase deficiency; acid maltase deficiency disease; Adult Glycogen Storage Disease Type II; alpha-1,4-glucosidase deficiencies
Parent terms: is a autosomal recessive disease; is a glycogen storage disease; is a Lysosomal Storage Diseases, Nervous System
Evidence codes: IEA electronic annotation; TAS traceable author statement

Associated genes (1):
- Gaa (glucosidase, alpha, acid): implicated, TAS (Gaa<tm2Rabn>) PMID:10838256; TAS (Gaa<tm1.1Rabn>) PMID:10838256; TAS (Gaa<tm1Vdp>) PMID:9384603; 2 more | implicated via orthology, IEA based on GAA (Hsa), gaa (Dre)
